KCTD10
Homo sapiens, miEAA, miRTarBase mature

microRNAs (51):
hsa-miR-29b-2-5p hsa-miR-4259 hsa-miR-519c-3p hsa-miR-6832-5p hsa-miR-7851-3p hsa-miR-584-3p hsa-miR-6886-3p hsa-miR-454-3p hsa-miR-4671-3p hsa-miR-4528 hsa-miR-19b-3p hsa-miR-874-3p hsa-miR-487b-3p hsa-miR-619-3p hsa-miR-6758-5p hsa-miR-3132 hsa-miR-323a-3p hsa-miR-22-3p hsa-miR-3666 hsa-miR-197-5p hsa-miR-548c-3p hsa-miR-518a-5p hsa-miR-1229-5p hsa-miR-6856-5p hsa-miR-301b-3p
hsa-miR-512-3p hsa-miR-301a-3p hsa-miR-340-5p hsa-miR-4473 hsa-miR-520f-3p hsa-miR-193b-3p hsa-miR-527 hsa-miR-6882-5p hsa-miR-558 hsa-miR-130b-3p hsa-miR-4451 hsa-miR-5191 hsa-miR-4295 hsa-miR-3157-3p hsa-miR-375-3p hsa-miR-4803 hsa-miR-519a-3p hsa-miR-130a-3p hsa-miR-938 hsa-miR-302c-3p hsa-miR-2681-5p hsa-miR-19a-3p hsa-miR-4277 hsa-miR-519b-3p hsa-miR-1225-5p
hsa-miR-129-5p
